adenine/guanine mispair binding
Xenopus tropicalis, Gene Ontology annotations

Binding to a double-stranded DNA region containing an A/G mispair.

Identifier: GO:0035485
Synonyms: A/G mispair binding; guanine-adenine mispair binding
Parent terms: is a mismatched DNA binding
Aspect: molecular function
Evidence codes: IBA biological aspect of ancestor

Genes annotated directly (1):
- mutyh (mutY DNA glycosylase): enables, IBA
